microRNA set: PI3K events in ERBB4 signaling
Species: Homo sapiens
Database: miEAA, miRPathDB Reactome mature

microRNAs (4):
hsa-miR-145-5p, hsa-miR-19a-3p, hsa-miR-29a-3p, hsa-miR-29b-3p
